Organism: Homo sapiens
Source: Harmonizome dataset NURSA Protein Complexes
Set type: protein complex
Association: protein-protein complex associations by identification of protein in complex recovered using IP-MS
Measurement: protein complex by immuno-precipitation followed by mass spectrometry

Genes (54):
NSMF, IGFBP3, ZNF217, NUCLEOLIN, LMNA, EEF1A2, C4B, TUBB2A, FUBP3, NBAS, EIF1B, DCD, ANKRD53, HSPA2, HSPA8, TTC23L, CTTNBP2, SLC25A28, HSPA6, MAP4K4, HSD17B10, SLC38A10, EEF1G, RGS5, TTN,
FLNA, SERPINC1, TPR, TUBB6, VIM, PSME1, DSG1, LPIN1, PPP2R3B, NPM1, HSPA1B, SF3A1, TUBB, HSPA9, XRCC6, MEGF8, PCBP3, HSPA1L, ARMC7, WRNIP1, GATAD2B, TOP2A, GARIN5A, FAM218A, EDC4,
HSPA5, TRIM21, KMT2A, PPIP5K2

Set: SC-28241 (MGMT)
